Organism: Homo sapiens
Source: Human Phenotype Ontology gene annotations

Genes with this phenotype in their diseases (1):
- BGN (biglycan): X-linked spondyloepimetaphyseal dysplasia (OMIM:300106)

Phenotype: Long ulna
Increased length of the ulna.
Identifier: HP:0003988
Synonyms: Disproportionately long ulnae
Parent terms: is a Abnormal morphology of ulna
